Gene group: Slc12 family of cation-coupled chloride transporters (SLC12)
Species: Drosophila melanogaster
Database: FlyBase gene groups
Identifier: FBgg0000682
Parent terms: subgroup of Transmembrane carrier proteins (SLC)

Members (5):
kcc, CG12773, Ncc69, NKCC, CG10413
